ZNF80 (zinc finger protein 80)
Homo sapiens, ChEA3 tissue library, pancreas

Content: genes co-expressed with the factor in samples of this tissue

Co-expressed genes (300):
C10orf71, ZNF493, ACADSB, ADGB, USP17L7, GOLGA8R, RP11-308D16.2, DPY19L2P2, RP11-646I6.3, GPR26, ADH4, RP11-638I8.1, VWA3B, GPR137C, MED9, KIAA2012, NEDD4, LECT2, ACSBG1, RP11-9J18.1, RP11-10O17.1, POLR1HASP, IGFL4, RP1-274L7.4, CNGB1,
OR7E94P, MYO5BP3, GRIN2B, ZC3H11D, ERVW-1, ALG11, C10orf105, SLC2A5, FAM169BP, USP6, CTCFL, CDH8, TEX9, ZNF670-ZNF695, AGBL1, SIGLEC8, POU2AF1, AC008072.1, HLA-L, KLRD1, GALR1, TOGARAM2, ANKRD20A19P, USP17L2, SFTPB,
AL023806.1, CFAP54, FGF13, RP11-12A20.6, RP11-402K9.1, SHISA9, MYCLP2, SULT1C5P, TPH2, EPS15P1, RDH16, RP5-1063M23.3, AKR1B15, CCDC125, ABCA9, CPN2, RP11-169L17.3, SLC14A2, NOS2P3, ZNF200, PATE4, RGR, ZNF429, CAPS2, CYB5R4,
MTRFR, INO80C, AC105342.1, RP5-1000K24.2, CYSLTR1, CYB5R5, RP11-455G16.1, ZAN, LINC00680, CFAP92, APOL4, SPATA31D2P, GADL1, SHC4, SLC47A2, ZKSCAN3, KATNAL2, SLCO1A2, STK33, CHP2, ABCD1P2, LINC02898, NTRK3, KLF8, HTRA4,
PPP1R26P2, ZNF646P1, RP11-104C4.2, KYNU, UTS2B, GARRE1, NEGR1, TTC7B, DNAH11, CECR7, OR11A1, SLC27A5, OR9G3P, SPATA31B1P, B4GALNT2, MGAT4C, KCNB1, TBX4, KCNV1, RP11-114H7.2, ACSM2A, SLC22A25, TTC34, HERC2P4, REDIC1,
PRDM7, GOLGA6L22, ZNF519, PCDHA4, LPO, CLUHP11, SPATA31E2P, ARHGAP28, GYG2P1, MTND2P20, NOBOX, LRRC74B, LILRB5, RP11-726G1.1, NPAP1P4, ANKLE1, SBF1P1, WDR89, DNM1P51, DMRTC2, CCDC144NL, GOLGA2P11, RP11-157L3.11, PHF2P2, MYO18B,
FYB2, RARRES2P7, WTIP, HELB, ZNF470, ST8SIA5, ROPN1, MYORG, AC008132.13, EFCAB12, PARP15, HNRNPA1P54, ABCC11, RP11-74M13.4, SPATA31D1, LILRB4, SMAD2, CMSS1, DLGAP2, DYNAP, GOLGA6L4, FPGT-TNNI3K, RP11-307A17.2, SUCLG2P4, C4BPB,
ROCK1P1, PABPC1P8, CSPG4P12, KLHL33, CCDC30, RP11-98J23.1, SPATA31D5P, RP11-813B8.1, ACSM5P1, ABCA13, KIR3DX1, OLA1P3, ZNF562, SPATA31A3, TTC24, CT476828.21, CT476828.5, ABCA6, PCSK5, USP17L23, FAM90A2P, MCF2L2, PRR20A, PRR20B, PRR20D,
PRR20E, RP11-432M8.5, ZNF788P, LOXHD1, C12orf60, WDPCP, USP17L15, XKR4, CYP2G2P, TAF1L, ACBD7, C12orf76, DNM1P34, SPATA31A7, FOXD4L5, CACNB4, CYP4A11, RP11-395L14.13, NXNL2, OR2A9P, RP11-484L7.2, SIRPB1, LMAN1L, C1QTNF9, RP11-794P6.2,
SLC1A6, KRT74, GAGE1, BX004987.1, GSTM2, ANTXRL, SLC7A15P, DNAAF4, RP11-452D2.2, AC002523.1, SMG1P7, CCDC27, TBC1D29P, GLIPR1L2, SPATA31E1, RP11-124L9.2, SPATA31D3, DDHD1, REXO1L6P, PRR20C, ACE3P, RP11-232A1.2, MTO1, HLA-DQA1, TUBB8,
USP46, CFAP69, AZGP1P1, DELEC1, TCP10L3, H1-4, REXO1L1P, CICP11, AC136352.1, MUC7, L2HGDH, RP11-536C10.21, PPIP5K2, TIGD1, PRDM5, CASP10, PATE2, POTEC, RCVRN, CT476828.20, OR4A21P, TPCN2, BCRP3, MS4A6A, LRRTM4,
KLHL6, C2CD3, RP11-822E23.6, CTD-2311M21.2, RPL3L, AC009299.4, KLK2, ACSM2B, C16orf78, SLC6A10P, OR14C36, ABCC12, MPP4, ORC6, RAB44, COL20A1, CHAT, SPATA31A1, LPA, RP11-692E14.1, BCRP2, LRTM2, KLK3, ACTRT1, SIGLEC10
